Disease: GM1 gangliosidosis type 1
Species: Caenorhabditis elegans
Database: Alliance of Genome Resources disease annotations
Description: A GM1 gangliosidosis that is characterized by rapid psychomotor deterioration beginning within 6 months of birth, generalized central nervous system involvement, hepatosplenomegaly, facial dysmorphism, macular cherry-red spots, skeletal dysplasia, and early death.
Identifier: DOID:0080502
Synonyms: generalized GM1 gangliosidosis, infantile form; generalized GM1 gangliosidosis, type 1; generalized GM1 gangliosidosis, type I; GM1G1; GM1-gangliosidoses type I; GM1-gangliosidosis type I
Parent terms: is a heart disease; is a GM1 gangliosidosis
Evidence codes: IEA electronic annotation

Associated genes (1):
- bgal-1 (Beta-galactosidase): implicated via orthology, IEA based on GLB1 (Hsa)
